GO term: positive regulation of lamellipodium assembly
Species: Danio rerio
Database: Gene Ontology annotations
Description: Any process that increases the rate, frequency or extent of the formation of a lamellipodium, a thin sheetlike extension of the surface of a migrating cell.
Identifier: GO:0010592
Parent terms: is a regulation of lamellipodium assembly; is a positive regulation of plasma membrane bounded cell projection assembly; is a positive regulation of lamellipodium organization
Regulates: positively regulates lamellipodium assembly
Aspect: biological process
Evidence codes: IBA biological aspect of ancestor

Genes annotated directly (1):
- brk1 (BRICK1 subunit of SCAR/WAVE actin nucleating complex): involved in, IBA
